Disease: carpal tunnel syndrome 1
Species: Mus musculus
Database: Alliance of Genome Resources disease annotations
Description: A carpal tunnel syndrome that has material basis in heterozygous mutation in the TTR gene on chromosome 18q12.1.
Identifier: DOID:0070466
Synonyms: CTS1
Parent terms: is a autosomal dominant disease; is a carpal tunnel syndrome
Evidence codes: IEA electronic annotation

Associated genes (1):
- Ttr (transthyretin): implicated via orthology, IEA based on TTR (Hsa)
